Organism: Mus musculus
Source: Gene Ontology annotations
Aspect: molecular function
Evidence codes: IPI physical interaction

Genes annotated directly (1):
- Il3ra (interleukin 3 receptor, alpha chain): enables, IPI with Il3 (has input Il3) PMID:19109256

GO term: interleukin-3 binding
Binding to interleukin-3.
Identifier: GO:0019978
Synonyms: IL-3 binding
Parent terms: is a growth factor binding; is a cytokine binding
